Organism: Drosophila melanogaster
Source: Gene Ontology annotations
Aspect: molecular function
Evidence codes: IDA direct assay; NAS non-traceable author statement

Genes annotated directly (1):
- Dis3 (Dis3): enables, IDA PMID:27029730

Complexes and other annotated entities (1):
- U6 small nuclear ribonucleoprotein complex: enables, NAS PMID:32518066

Further genes annotated to more specific terms (21):
CG10214 CG11980 CG16790 CG31759 Cpsf73 cu Dis3l2 Exd2 Nbr PAN2 pcm PNPase PolrMT Pop2 Rai1 Rat1 Rexo5 Rrp6 Snp twin WRNexo

GO term: RNA exonuclease activity
Catalysis of the sequential cleavage of mononucleotides from a free 5' or 3' terminus of an RNA molecule.
Identifier: GO:0004532
Synonyms: exoribonuclease activity
Parent terms: is a exonuclease activity; is a RNA nuclease activity
Child terms with annotated genes: RNA exonuclease activity, producing 5'-phosphomonoesters (22)
